# TG(16:0/20:4(8Z,11Z,14Z,17Z)/22:0)

Organism: Homo sapiens
Source: Harmonizome dataset HMDB Metabolites of Enzymes
Set type: metabolite
Association: protein-metabolite associations by manual literature curation
Measurement: association by literature curation

Genes (34):
MTTP CPT1A MOGAT1 CD36 APOA5 APOC3 SLC27A1 APOE APOA4 MGLL MOGAT2 DGAT1 PLB1 LIPA PNPLA4 LPL LIPG APOB CEL CPT2 MOGAT3 CPT1B PNLIP LIPE LIPC
LIPF PNLIPRP2 PNPLA3 DGAT2 P4HB CETP APOA1 PNLIPRP1 CES1

Link: http://www.hmdb.ca/metabolites/HMDB44532
